# notochord cell development

Organism: Danio rerio
Source: Gene Ontology annotations
Aspect: biological process
Evidence codes: IMP mutant phenotype

The process whose specific outcome is the progression of a notochord cell over time, from its formation to its mature structure. Cell development does not include the steps involved in committing a cell to a specific fate.

Genes annotated directly (1):
- mib1 (MIB E3 ubiquitin protein ligase 1): acts upstream of or within, IMP PMID:9007234

Further genes annotated to more specific terms (4):
atp6v0ca, cav1, dstyk, vps18

Identifier: GO:0060035
Parent terms: is a cell development; part of notochord cell differentiation
Child terms with annotated genes: notochord cell vacuolation (4)
